# LP-211

Organism: Homo sapiens
Source: Probes & Drugs

Targets (9):
- ADRA1A (adrenoceptor alpha 1A): biochemical pActivity 7.65
- HTR5A (5-hydroxytryptamine receptor 5A): cellular pActivity 6.75
- HTR1A (5-hydroxytryptamine receptor 1A): agonist; biochemical pActivity 6.73; cellular pActivity 6.58
- HTR7 (5-hydroxytryptamine receptor 7): agonist; biochemical pActivity 7.82; cellular pActivity 9.22
- ADRA1D (adrenoceptor alpha 1D): biochemical pActivity 7.65
- ADRA1B (adrenoceptor alpha 1B): biochemical pActivity 7.65
- HTR6 (5-hydroxytryptamine receptor 6): cellular pActivity 5.8
- HTR2A (5-hydroxytryptamine receptor 2A): cellular pActivity 6.2
- DRD2 (dopamine receptor D2): agonist; biochemical pActivity 6.85; cellular pActivity 6.85
